Organism: Mus musculus
Source: CellMarker 2.0
Tissue: Lung
Condition: Lung Adenocarcinoma

Marker genes (2):
- Scgb1a1 (secretoglobin, family 1A, member 1): experiment (PMID 32891189)
- Scgb3a2 (secretoglobin, family 3A, member 2): experiment (PMID 32891189)

Cell type: Club cell (Clara cell), Lung, Lung Adenocarcinoma
Cell Ontology: CL:0000158
Papers: Organoids Model Transcriptional Hallmarks of Oncogenic KRAS Activation in Lung Epithelial Progenitor Cells. Cell stem cell 2020 (PMID 32891189)
